Gene set: GOBP_VESICLE_CYTOSKELETAL_TRAFFICKING
Species: Homo sapiens
Database: MSigDB 2026.2.Hs, GO biological process
Description: vesicle cytoskeletal trafficking
Exact source: GO:0099518

Members (60):
ACTN4 AP3B1 AP3B2 AP3D1 AP3M1 AP3M2 AP3S1 AP3S2 BICDL1 BICDL2 BLOC1S1 BLOC1S2 BLOC1S3 BLOC1S4 BLOC1S5 BLOC1S6 BORCS5 CCDC186 CDR2L CLN3 DTNBP1 DYNC1I1 F8A1 F8A2 F8A3
FNBP1L FYCO1 HAP1 HTT KIF13A KIF16B KIF1A KIF1B KIF1C KIF28P KIF3A KIF3B KIF5A KIF5B KIF5C KIFAP3 KIFC2 MAP2 MAP2K1 MYO5A NDE1 NDEL1 PAFAH1B1 PPFIA2 RAB1A
SNAPIN STK11 SYBU SYT4 TANC2 TRAK1 TRAK2 TRIM46 VAMP7 WASL
